# purine ribonucleoside monophosphate biosynthetic process

Organism: Homo sapiens
Source: Gene Ontology annotations
Aspect: biological process
Evidence codes: IEA electronic annotation; TAS traceable author statement

The chemical reactions and pathways resulting in the formation of purine ribonucleoside monophosphate, a compound consisting of a purine base linked to a ribose sugar esterified with phosphate on the sugar.

Genes annotated directly (3):
- GART (phosphoribosylglycinamide formyltransferase, phosphoribosylglycinamide synthetase, phosphoribosylaminoimidazole synthetase): involved in, TAS
- GMPS (guanosine monophosphate synthase): involved in, TAS
- PFAS (phosphoribosylformylglycinamidine synthase): involved in, TAS

Genes annotated directly: involved in, IEA (4):
- ADA (adenosine deaminase)
- AMPD1 (adenosine monophosphate deaminase 1)
- AMPD2 (adenosine monophosphate deaminase 2)
- AMPD3 (adenosine monophosphate deaminase 3)

Further genes annotated to more specific terms (12):
- ADSL (adenylosuccinate lyase)
- ADSS2 (adenylosuccinate synthase 2)
- HPRT1 (hypoxanthine phosphoribosyltransferase 1)
- ADSS1 (adenylosuccinate synthase 1)
- PPAT (phosphoribosyl pyrophosphate amidotransferase)
- ATIC (5-aminoimidazole-4-carboxamide ribonucleotide formyltransferase/IMP cyclohydrolase)
- PAICS (phosphoribosylaminoimidazole carboxylase and phosphoribosylaminoimidazolesuccinocarboxamide synthase)
- NUDT2 (nudix hydrolase 2)
- IMPDH1 (inosine monophosphate dehydrogenase 1)
- APRT (adenine phosphoribosyltransferase)
- IMPDH2 (inosine monophosphate dehydrogenase 2)
- ADK (adenosine kinase)

Identifier: GO:0009168
Synonyms: purine ribonucleoside monophosphate anabolism; purine ribonucleoside monophosphate biosynthesis; purine ribonucleoside monophosphate formation; purine ribonucleoside monophosphate synthesis
Parent terms: is a purine nucleoside monophosphate biosynthetic process; is a ribonucleoside monophosphate biosynthetic process; is a purine ribonucleoside monophosphate metabolic process
Child terms with annotated genes: AMP biosynthetic process (13); GMP biosynthetic process (15); IMP biosynthetic process (11); XMP biosynthetic process (8)
